Nmnat2
Mus musculus, miEAA, miRTarBase mature

microRNAs (5):
- mmu-miR-466k
- mmu-miR-466d-5p
- mmu-miR-466l-5p
- mmu-miR-466i-5p
- mmu-miR-149-5p
